# IRF9

Organism: Homo sapiens
Source: Enrichr library Enrichr Submissions TF-Gene Coocurrence
Set type: genes that most often occur with a transcription factor in gene lists submitted by users
Resource: http://amp.pharm.mssm.edu/Enrichr

Genes (299):
ICAM1, TXNIP, MVP, TGM2, SHFL, FYB1, RELB, SOD2, BCL6, NFKB2, TLR2, BATF2, ZNFX1, CEBPD, HLA-A, TAGLN2, DDR2, IRF2, IRF7, CFLAR, LAMP3, PXDN, APOL6, PLAAT4, GADD45A,
IFI44L, IFI44, KLF4, CSRNP1, EMP3, DHX58, ID1, LY6E, TNFRSF1A, USP18, EPSTI1, PSMB8, EGR1, TSC22D3, CTDSP2, RSAD2, BTG2, HOOK2, SAT1, PHLDA1, LAP3, HLAE, TNFRSF1B, FABP5, PSME1,
IFI16, TMEM140, ABCA1, CD9, TUBA1A, IFI30, IFIT1, FOS, LYN, LRIG1, LGALS3BP, PSME2, FN1, DNPEP, RAC2, CCND2, MYD88, TGFBI, CSF1, IFIT2, SQSTM1, IFITM2, BCL3, IGFBP4, TAP2,
HMOX1, TDRD7, ID3, GPNMB, SAMD9L, PSMB10, ZFP36, SP100, KLF6, VEGFA, LGALS1, ANXA2, IFITM1, ZC3HAV1, PMAIP1, IL1B, JUNB, PLAUR, BTG1, SPP1, SAMD9, BST2, CSTB, S100A10, HLA-B,
ISG15, NLRC5, OAS2, CFB, LGALS3, CDKN1A, TENT5A, KLF2, S100A8, SDC4, DUSP5, STING1, RIGI, RGS2, PHF11, PSAP, PIM1, MYC, DUSP1, IFITM3, AURKB, AHNAK, S100A6, IFI35, NFKBIA,
XAF1, GLRX, TRAF3, TNFAIP3, MAFB, CEBPB, CTSC, ZFP36L1, B2M, MSN, TNFAIP2, H1-2, ADAR, OAS3, UPP1, DDIT3, PARP12, TAP1, SGK1, CCL5, CASP1, OASL, IL7R, STAT2, CTSB,
DLC1, GBP5, PLSCR1, SERPINB8, ADM, FAS, ID2, SMIM29, GDF15, SERPINE1, SLC15A3, CXCR4, IRF8, CD14, IGFBP3, ARID5B, NUPR1, ITM2C, GBP1, SOCS2, GCH1, OPTN, IRGM, MAFF, TINAGL1,
SLC2A3, C3, DUSP6, HLA-F, ETS2, FCER1G, LCN2, PML, RTP4, CD68, MOV10, DDIT4, MCL1, IER3, HELZ2, PLAC8, DTX3L, HERC6, MX1, SLC7A5, TFRC, SRGN, NCOA3, CYP1B1, THBS1,
ARHGDIB, NFKBIZ, ATF3, ITGB2, ISG20, GBP4, DRAM1, LGALS9, GADD45B, CLU, HERC5, HSPA8, CAPG, IFIT5, XBP1, SAMHD1, SHISA5, NMI, MLKL, CXCL2, VIM, EIF2AK2, TRIM25, RNF213, BIRC3,
SLC2A1, IL6, MT2A, ANXA1, CITED2, PARP14, CCL2, GRN, UNC93B1, IFIH1, HSPB1, PARP10, SOCS3, MX2, TNFSF10, S100A4, JUN, SLFN5, WARS1, STAT3, LAPTM5, NFIL3, MAP3K8, IFIT3, ZBP1,
CD44, TAPBP, LCP1, CD74, CASP4, NAPSA, PARP9, SP110, TRIM21, EFNA2, FXYD5, PTGS2, EMP1, PLK2, OAS1, NAMPT, GBP3, NIBAN1, LITAF, TIMP1, IRF1, RHOB, NDRG1, UBE2L6, PSMB9,
UBA7, CXCL10, TLR3, CCN2, LGMN, CTSH, DDX60, STAT1, PRNP, SOCS1, TRIM22, HSPA5, CCND1, PPP1R15A, GBP2, IFI27, DHRS3, PLEK, CD274, CMPK2, CTSS, BHLHE40, IFI6, SERPING1
